ZIDOVUDINE
Homo sapiens, Enrichr library DGIdb Drug Targets 2024

Set type: protein targets of a drug or compound
Resource: https://dgidb.org/

Genes (20):
POR NME1 SLC28A1 CYP2E1 SLC22A7 CXCL10 ERVW-4 ABCG2 ABCC5 CYP3A4 SLC22A8 CYP2C19 SLC22A11 SLC22A6 CYP2D6 CYP2C9 SLC28A3 NME2 TK1 DTYMK
